GO term: contractile muscle fiber
Species: Homo sapiens
Database: Gene Ontology annotations
Description: Fibers, composed of actin, myosin, and associated proteins, found in cells of smooth or striated muscle.
Identifier: GO:0043292
Synonyms: contractile fibre
Parent terms: is a intracellular membraneless organelle; is a supramolecular fiber; part of cytoplasm
Child terms with annotated genes: muscle myosin complex (16); myofibril (241); smooth muscle contractile fiber (3)
Aspect: cellular component
Evidence codes: IBA biological aspect of ancestor; IDA direct assay; IEA electronic annotation; ISS sequence or structural similarity

Genes annotated directly (4):
- CDK5R1 (cyclin dependent kinase 5 regulatory subunit 1): located in, ISS
- MYL1 (myosin light chain 1): is active in, IBA
- PPP1R12A (protein phosphatase 1 regulatory subunit 12A): located in, IDA PMID:20634291
- SMTNL1 (smoothelin like 1): located in, IDA PMID:20634291; IEA

Genes annotated directly: located in, IEA (15):
CRYAB, TNNC1, DEK, HSPB1, MYH3, MYH8, DES, PLEC, MYH1, SMPX, TRIM63, GJA1, MYH4, MYH2, TNNI3

Further genes annotated to more specific terms (232):
ABCC9, ABLIM2, ABRA, ACTA1, ACTA2, ACTC1, ACTG1, ACTN1, ACTN2, ACTN3, ACTN4, ADPRHL1, AHNAK, AKAP4, ALDOA, ANK1, ANK2, ANK3, ANKRD1, ANKRD2, ANKRD23, ARF1, ARHGEF25, ASB2, ATP2A1,
ATP2B4, BAG3, BIN1, BMP10, C10orf71, CA3, CACNA1C, CACNA1D, CACNA1S, CALD1, CALM1, CALM2, CALM3, CAPN3, CAPZB, CASQ1, CASQ2, CAV3, CAVIN4, CFL2, CMYA5, COL6A1, CORO1C, CSRP1, CSRP2,
CSRP3, CTNNB1, DAG1, DCTN4, DMD, DNAJB4, DNAJB6, DST, ENO1, FBP2, FBXL22, FBXO22, FBXO32, FERMT2, FHL2, FHL3, FHOD3, FKBP1A, FKBP1B, FLNA, FLNB, FLNC, FRG1, FXR1, GGPS1,
GLRX3, HABP4, HOMER1, HRC, IDO1, IGFN1, ILK, ITGB1BP2, JPH1, JPH2, JUP, KAT2B, KCNA5, KCNE1, KCNJ8, KCNN1, KCNN2, KCNN3, KCTD6, KLHL40, KLHL41, KRT19, KRT8, KY, LDB3,
LMAN1, LMOD1, LMOD2, LMOD3, LRRC10, LRRC39, MMP2, MTM1, MTMR12, MYBPC1, MYBPC2, MYBPC3, MYBPH, MYBPHL, MYH11, MYH13, MYH15, MYH6, MYH7, MYH7B, MYL11, MYL12B, MYL2, MYL3, MYL4,
MYL5, MYL6B, MYL7, MYL9, MYLK2, MYO18B, MYOD1, MYOM1, MYOM2, MYOM3, MYOT, MYOZ1, MYOZ2, MYOZ3, MYPN, MYZAP, NBR1, NEB, NEBL, NEXN, NOS1, NOS1AP, NRAP, OBSCN, OBSL1,
PAK1, PALLD, PARVA, PARVB, PDE4B, PDE4DIP, PDLIM1, PDLIM2, PDLIM3, PDLIM4, PDLIM5, PDLIM7, PECAM1, PGM5, POLR2M, PPP1R12B, PPP2R5A, PPP3CA, PPP3CB, PRICKLE4, PRKD1, PSMA6, PVALEF, PYROXD1, REM1,
RPL15, RTN2, RYR1, RYR2, RYR3, SCN1A, SCN3B, SCN5A, SCN8A, SCO1, SCO2, SDC4, SIMC1, SLC2A1, SLC4A1, SLC8A1, SLMAP, SMN1, SORBS2, SPTAN1, SPTBN1, SQSTM1, SRI, STUB1, STYXL2,
SVIL, SYNC, SYNE1, SYNE2, SYNM, SYNPO, SYNPO2, SYNPO2L, TCAP, TMOD1, TMOD2, TMOD3, TMOD4, TNNC2, TNNI1, TNNI2, TNNT1, TNNT2, TNNT3, TPM1, TPM2, TPM3, TPM4, TRIM32, TRIM54,
TTN, TUFT1, TWF1, TWF2, UNC45B, VCL, XIRP2
